MDAMB134VI (part 2 of 2)
Homo sapiens, Harmonizome dataset Heiser et al., PNAS, 2011 Cell Line Gene Expression Profiles

disease: ductal carcinoma (mammary gland primary) (Cell Line Ontology, CLO_0007631)

Set type: cell line
Association: gene-cell line associations by differential expression of gene across cell lines
Measurement: gene expression by microarray

Low expression, continued:
PLCZ1, EXT2, NUDT22, PXN, OR6C74, PALS2, SEL1L2, CEL, AMELY, DEFB117, KCNV2, ANKRD1, IFRD2, PACS1, MTMR7, ITPKB, DNAJC3, CEACAM8, RALBP1, MTCH2, SLC39A13, ANKRD11, KRT74, YIF1A, PDGFC,
PARVA, GPR22, USP6NL, DCTD, ADI1, ARFRP1, REST, OGFRL1, SLC22A13, WDFY2, OR10A2, HTN1, KCNE1, CBR3, TBC1D8B, ELAC2, HOXA6, CASP4, CHML, KRTAP9-3, CTNS, BTLA, SF1, PLEKHF1, SMYD2,
HBB, ENTHD1, WFIKKN1, OR6B2, KRTAP10-2, CNOT1, TRAF7, FNDC3B, YES1, TCP10L3, ZNF541, IGLV5-48, TCF21, SYT11, PADI6, PRRG3, WWTR1, PITRM1, SLC24A2, HOXC11, OR1M1, PLOD2, EGLN1, GPM6B, ARMC5,
MRPL11, MLH1, WDR59, EED, OR1J2, SAMD13, GLT8D1, TEX10, OR4N4, GAS2L1, ARHGAP28, SLC35H1, TRIB3, OR8H1, DAZ2, RBM15B, LGI4, SMG5, RIMBP2, BRMS1, COX4I1, SFT2D2, MAMDC4, OR51S1, NRN1L,
OGFOD1, TNFRSF1A, PDE7A, C1QBP, TEAD4, ABHD14B, BTG4, HORMAD1, IFNA17, OR10V1, NDEL1, OR2F1, CCDC122, FDX1, ZNF532, CTSF, SYS1, LECT2, FGF1, SDHAF3, SLC7A5, VNN2, CLEC1A, HAND1, ALCAM,
KRTAP10-12, LDHAL6B, SNX7, BNC2, AADACL4, INGX, CTSC, GGCX, MRPL2, TSPY2, SLC2A3, AP3S1, GJB4, MBOAT4, POLDIP2, ZFPM2, FTMT, EEF1D, IFNA10, CRTAP, MLNR, EHBP1L1, TEX28P1, UNC13C, FOLH1,
NLGN4Y, GPR50, KPNA3, AMOTL2, WDR82P1, ART1, APLP2, CXCR6, PDE4DIP, ENOSF1, OR11H4, CNR2, SPINK2, CYP2A7, RELT, COL4A4, ASMT, CDH20, OR4A16, USP10, GOT1L1, POLR2C, ADAM30, PTK7, SPINT3,
RNF8, CBFB, ETFDH, OR8H2, CHCHD7, ROCK2, OR5H1, DNAJC19, SLC10A4, KCNE3, EPHA5, LAT, OTOA, OMD, DKK4, GZMA, RYK, RPL22L1, CBR1, ZGPAT, TGFB2, CD8B, KRTAP10-3, GRAMD1B, POGLUT3,
LRRFIP2, MINK1, EBPL, TRIM5, OCM, UBE2E1, EPO, SASH1, UBL3, MEIG1, TCIRG1, NEFM, PTGDS, GARIN6, ASAH2, GRAP, OLIG2, VAX1, FBXO47, NOX5, NKAPL, MAGEA11, ADGRA3, PRKD3, LHFPL6,
TSC22D1, NIP7, GALE, PTN, TXNDC11, ALKBH8, KIFC3, DEDD, SPRR2A, SDC4P, ULBP2, AKR1C8, TFB2M, ATP10D, PSG1, PTGER3, RNF217, SMG6, EXOSC8, REL, OR10A4, PRDX5, JPH1, DGKK, VASP,
FBXL3, CHD9, CACNG7, MAGEC1, ZNF319, AFG3L2, DUXA, ZFP57, RNF6, PDLIM1, HTR3E, TAF1C, KRTAP13-4, CD4, CNTN3, NEK8, FOXD1, SLC25A21, AQP9, ZNRD2, NUFIP1, YEATS2, TIMP4, RGS7BP, MTHFSD,
OSBPL3, ANKRD18A, UXS1, XIRP2, GRM6, MDFIC, COX10, FKRP, TRIM64, ARHGAP10, DDIT4L, S100A16, OR10A3, AVPR2, GCNT3, NMBR, GDPD2, EPHA6, ALDH1A2, SART1, STAMBPL1, ATP4B, NUP160, SERPINB10, BAZ2B,
RBP4, OR10J1, SHROOM4, SHCBP1, PPP4R1, PPP1R1C, LTB4R2, VPS4A, OPN1LW, SH3BGRL2, TNNI2, VEGFB, CYP2G1P, KDELR3, BPESC1, LMNA, NUDT21, DDX3Y, LGI1, VCX3B, S100A11, SEC61A1, DNAJC15, RBMY1D, TENT5D,
HSD17B11, FPGS, IGLV7-46, NXPH4, ESRRA, ASB5, KRT73, XPO6, UGT2B28, KRTAP10-8, IL17RE, PLB1, DPF2, SGMS1, CYGB, PARP4, WFDC10A, CASP5, RPS6KA4, RAB1B, KRTAP4-9, MCCC1, ARID5A, SDHD, DSCR9,
PSD3, PCDHGB3, PRKACB, MCM4, DDX19A, JRKL, SLC35D3, IGLV1-47, AMN, VPS36, GOLIM4, CCDC50, HOXB7, RXFP1, NPL, CDY2A, RHCG, SST, OVCH2, HIC1, GRIN3A, PPP1R13L, TES, PLCXD2, LIPM,
CLECL1, TM4SF18, RGS20, SMURF2, LIPC, MLKL, RUNX2, IGLV3-22, AKAP11, TRIM38, RRAS2, NPHS1, TTYH1, SPIC, NOB1, GTF3A, OR2J2, ECEL1, SBSN, CLC, RAET1G, H2BC1, CNOT3, EMILIN3, COX7B2,
NOTCH1, ARHGEF2, GOLGA8G, TNIK, OR2H2, SPDYC, ARHGAP22, ZNF679, CABP2, TMCO2, RAB42, FZD6, NEFL, TRPM8, RDH8, XK, SPRED1, QTGAL, BRI3, KRTAP9-2, S100A4, PTH, SLC7A6OS, GABRA2, KRT13,
PRRX2, NRIP2, TAGLN2, DDB2, MSRB3, KRT75, TXNDC2, NFATC3, CFC1, HSP90AB6P, MED26, OR5H15, VCY, AMELX, AMIGO3, NOX4, MAP6D1, NHLH2, POLR2H, CNOT10, WDR81, RFESD, OR56A3, ST8SIA3, EGFR,
MS4A3, CR1L, SP100, VGLL3, SERPINA6, RRBP1, WASHC4, DHX38, GABRA5, APOH, KRT20, OR5D3, OR52E4, STX4, IL20RB, PLD1, GULP1, MNX1, THAP1, SYPL1, NMB, DHX37, OR6C65, LBR, TSPAN11,
PRSS2, ELF1, WWP2, NAP1L6P, MYBBP1A, MAP2K6, CYP26C1, DEK, HOXD13, CCDC63, FASTKD4, FMO5, NFKBIB, CAPN1, HDAC9, IGLV4-3, EFNA5, ATP1B2, UVRAG, ATP10B, PPP1R14B, PITPNA, VEPH1, LRRC43, NCBP2,
CTRB1, PTCH1, FNBP1, GCNT7, POM121L2, OR5D16, CRISPLD2, GORASP2, DVL3, OR13C2, PERP, CDC42EP1, E2F7, LBX1, MOGAT2, OR4D1, ZDHHC24, DAP, MAPKAPK3, GBA3, PSMD5, KCNK4, BIVM, CD80, OR52L1,
PKD2, MEIS2, NDUFS3, RAB9A, CTDSPL, ARHGDIB, DOCK11, OSBPL8, GSTA2, NAALAD2, AGBL3, CLRN1, TMEM132C, OR10G4, FAM24A, ZNF619, HFM1, KIR3DL2, MNDA, KRTAP19-5, OR2T29, PLEKHN1, PSMG3, MS4A13, DEFB129,
TPD52L2, USP44, MTG1, HMBS, XKR6, GLRA4, ODF4, DEFA7P, FAM89B, ZP3, CMTM6, TPTE2, MPV17, COG3, FAU, TMC1, PSCA, CCNJL, EHD4, PTPN21, CD300C, ACADVL, GDNF, CLCA4, CABP5,
OR1E1, FAM107A, OR5H6, MIPEP, CCDC39, ZDHHC16, SPHK1, EPHA2, RAB37, RANBP10, CYP27C1, SGMS2, JAZF1, PCDHA5, GALNTL5, TRIM60, CD96, SLAMF6, OR4F4, UCHL5, GIMAP1, PYHIN1, VENTXP7, VAC14, ADAD1,
RNF170, COXFA4L2, ZNF512B, MDH2, TRIM11, EXTL3, SGCA, PLCB4, SPTB, LRPAP1, CYP2A6, ADGRG6, CTCF, BMPR1B, LYSMD2, FOXD2, EFEMP1, ADGRG3, PRELID3A, FAM135A, PGA5, IKBKG, CDC42EP2, NHERF2, GSS,
NR1H3, CAMK2D, CACNB2, SLC35C1, INTS6, PARL, DEFB126, EPS15, MSRA, DEFB130A, RFTN2, PPM1M, HS3ST3A1, PIGL, RO60, CYP4A11, CCDC89, PRPS2, MS4A6E, NTN4, NFIA, NUTF2, TMEM154, GGA3, CHRM3,
GSTA1, FBXO28, NOG, UPK1B, CCR2, GAPDHS, CTCFL, LCTL, BMP2KL, SNTB2, SHOX, FAM89A, PPIF, OSMR, OR51H1, DAP3, ANXA11, CYBB, WNT2B, ERCC5, PSAT1, FEZF1, EIF3E, OR51J1, XPNPEP2,
ANXA3, PSG6, OR2T5, IGKV1D-42, FBXW5, KCNG1, MUS81, CRLS1, EBF2, PCDHGA2, LGTN, IFNA7, STEAP3, EIF5A, APOA1, OR6C75, CAPZA3, ST6GAL1, OLIG3, CIBAR1, ABCB10, IKBKB, SLC6A10P, INTS1, ABCA10,
KATNB1, DEGS1, TCL1A, FILIP1L, ZCCHC13, ADAM2, PXDN, RIPK3, SLC47A2, PCSK7, SLC7A7, CITED4, TNFRSF12A, CAMK2G, NHSL1, MYH4, ENO1, FOXE3, BCL2L14, AMMECR1, SOX10, GNGT1, GAS1, NMS, ANGPT1,
FAM24B, CCNL1, FMO6P, MPHOSPH8, ALX3, NIBAN2, TPSAB1, OXSR1, CLDN10, DTX2, OR52A1, ENO3, MGST1, SSX8P, HSD11B1, ME1, ACVR1, FGB, IFNA6, MLC1, KRT76, RFWD3, SAT2, POLR1F, PSG9,
SYDE1, UTP4, PIK3AP1, LCE5A, NFIX, OR6C70, SLITRK4, SLFNL1, RPSA, OSBPL9, SNAI3, FNTA, PITX1, OR5B2, TGDS, ZC3H12B, TARS2, ZNF593, LILRB1, FBXO31, IL10RB, SCPEP1, MPHOSPH6, TLR2, IL4,
SOX9, TTC23, REM1, CD1E, MRPS24, PITPNM3, EDEM1, RASA2, SRL, PRDX6, PCDH18, FKBP14, OR7G1, ZNF276, CLN5, MICALL2, CLEC9A, VWF, TUBAL3, RASGRP2, MTMR2, CHRM1, SLC25A11, DNAH11, S100A6,
MED15, IFNA4, ARL2BP, AMTN, CH25H, TGM1, CFI, NDRG1, CHMP1A, CYLC2, RPS26P10, GAGE12C, GAS7, LDHB, ARSJ, PSG8, IGLV8-61, SLC9A8, EI24, NEK7, ARFGAP1, CIAO3, HFE, OR4F15, C1QL4,
SLC22A15, ANAPC11, FGF3, HACD4, OR5K3, TIRAP, PARP8, RBM6, BCL2L12, HPCAL1, MOCOS, DMRT1, GJC1, POU2F2, KLHL2, CHRFAM7A, DLST, RNF2, SEH1L, DIAPH1, DOCK5, MOBP, NDUFS8, OR2C3, OPN1MW,
CLEC4C, MRC1, BEST4, ZCCHC14, EMP1, KCNV1, DNAJC5, GUCY1B1, DGKZ, ARF1, OTOP1, FSTL5, ADORA2B, LIMS1, THOC1, IL31RA, OR5A2, ACP2, ZNF560, DEFB131A, BANP, STMN4, VAPA, RFPL4A, GFI1B,
OR2M3, RNF126, OR2K2, ITGAM, PLEKHG1, SP140, CREB3L3, PPP1R14C, OR4C45, ANKS6, GPHB5, PNMA6B, MICAL3, SGPP1, TNFAIP6, CASKIN2, OXA1L, ACP6, MRPS6, DVL2, SPANXA1, GPRC5B, MEIS1, XKRYP7, HIBADH,
TLR7, ITPA, KDELR2, ERICH1, SLC17A4, KMT5B, HOXA7, IFNK, SLC26A9, CEBPD, KRT77, STT3B, SPATA1, SERPINF2, CCS, MYH6, ALDH1A3, NT5C, ARL15, MAML2, CCL27, ZSCAN23, TRGV11, TOX, FAM135B,
STK11IP, KIF26A, RIPK2, C1QTNF1, CFL2, DYNC1LI1, GHRHR, TAF5L, CCR10, HRK, OLFM4, STRA6, PSMA7, TCF7L1, SLURP1, HBG2, CHRDL1, TSPAN6, GABRQ, BMP2K, SUGT1, OPLAH, FCER2, CCDC102A, OR2T6,
KRT12, SQSTM1, RAB22A, ATP5MG, RPTN, PCDH11X, IL25, EIF5A2, DNAI2, KY, SPCS1, ADAMTS7, PLEK2, FKBP1C, RNF180, RAC1, PPY, GPNMB, SNX8, OR52N4, FOXH1, XYLB, CHCHD4, OTC, HCFC1,
NETO1, SLIT2, EPDR1, SAMD4A, SACS, OR52N2, ROR2, DMRTA1, FREM3, KCNS1, PSMC3, DLX6, CSAG4, SULT1C3, ENG, LILRA6, ZNF800, OR6A2, HSF4, IL12B, ACAD10, UBTD1, CCNYL2, SRD5A2, ULBP1,
PAX8, CCR3, REG3G, S100A7, FCGR3A, RAB34, ACP3, RRP9, PABIR1, THSD7B, SMYD4, AMH, TSPAN18, NFKB1, PRAMEF6, DSCR8, RAB35, ENPP6, SLC8A3, LDB2, LIMS3, RBL2, TSPY1, ZNF705A, RGS9BP,
AADAC, DIS3, CD99, TMEM102, XCL1, PRIMA1, SERPINB3, SNPH, FANCA, RARB, LRRC38, HDC, CD1B, CRK, KLHL15, NOAZFP, NLGN1, PRNP, DEFA4, DCUN1D5, CRAMP1, MON1B, WASF3, PI4KB, ZNF354C,
SIRPA, LILRA3, UBE4A, PLCD1, TLR6, PIGR, DEFB124, CCL2, FASTK, S100A13, MTRR, SLC26A4, CRYGD, ACTB, CCT8L2, MRRF, CLK2, CCL22, FAM9C, SECTM1, ANKMY1, RHBDL2, ATP13A3, PRL, NGB,
ARHGEF10, ANKRD49, PTPN22, GPLD1, GLRB, PLSCR3, IL1A, MEF2C, UBN1, IMPG1, FBXW10, PIWIL4, RBM25, KRT6C, SLC6A8, APCDD1L, ARHGEF12, CRYBB2, PSKH1, FIBP, DHX33, GRM2, RAPGEF3, PTF1A, CSNK2A2,
ELOA3BP, KLK10, ATPAF1, TMEM39A, KIR3DL1, TFPI2, ARSL, ABCA4, NOL6, ZNF80, HAMP, COL14A1, FBXO39, ACSM2B, ISG20L2, ZNF608, KRT82, FERD3L, KCNK2, S100A7P3, TPTE, RNASEH2C, TAF4, TEX12, MSTO1,
MRPS31, CRYAB, PPIB, TRPV3, DEFB108B, TRIM34, SYT8, CHI3L2, NDUFV2, CTSG, PRKDC, OTOG, TRIM72, RAB27A, SSX4, HOXA13, PTPN2, RNASE11, MS4A1, AKR1B10, UBQLNL, CHRAC1, PAM, PROM1, DHRS7C,
SGSH, PRB1, PPBP, CCDC73, DMRT3, ZNF668, PPP1R9A, HNMT, OR5H14, MRM1, PGM5, MAGEB16, SLITRK2, IRF8, MS4A4A, FOSL1, ARHGEF11, MDFI, SLC37A2, ADSS2, MTA1, ORAI1, PHF23, MEN1, GAST,
OR2AP1, SPANXN5, ASXL1, PZP, KRT6B, SIRT7, OR2T33, ZC3H12C, AURKB, D2HGDH, ACRBP, MUC1, RNF121, RFPL4B, USHBP1, CHST3, OGFOD2, KERA, NUDT15, PADI1, PIR, TAFAZZIN, KRTAP10-11, FHL1, PTPRQ,
VSIG8, ACAT1, XKR3, RBM26, CPNE6, CNGA1, THBS2, ZZEF1, TNFSF8, MON1A, SLC7A4, ANKFY1, MRGPRX1, SLC10A3, GDPD5, KRT32, SALL1, TRAP1, SSX5, ELL, MARK2, MYOZ1, HEATR1, IARS2, GALNT17,
PFAS, CHST11, EFNA4, CEP192, TSR1, ALG5, MEPCE, CLK2P1, ATP13A5, CALB1, API5, OR4L1, CPN1, GP1BA, PLLP, TFG, ZNF485, RGS8, SOX30, LCAT, USP16, ANAPC13, HGF, KLK7, DPM1,
F13A1, GPR135, ANXA2P1, LILRA5, KRT5, CMTM7, ADGRE5, RNF212, SLCO1B3, CRCT1, COTL1, S100A2, TRIM48, INTS10, LCN8, SIVA1, GABRA4, TCAP, SPATC1, GJA3, RPL21, POLE4, SLC6A4, IL12A, UBE2G1,
FBLN5, NXF5, LEFTY2, YIPF7, ELAC1, SEMA7A, PRDM12, GPR52, WRN, PALM2AKAP2, SLC34A2, MCTP2, TGIF2LY, PCSK6, SMYD5, MYL9, SAV1, CDK8, CDY1, DMBT1, DBI, KCNIP1, MYL2, MCL1, OSR1,
ROBO2, UBQLN3, HOXB13, TRIM17, SPRYD4, DLX5, NPAT, IQCN, MNT, NALCN, SLC30A7, RAB38, RBM14, CRYGC, LHCGR, SLC2A12, OR4Q3, ZCCHC9, ADA2, BMP2, FBRS, SLC35A2, MYO9B, OLR1, MAGEA5P,
NIPSNAP2, THAP11, DOCK8, OR8J1, CDKL1, OPRK1, PPFIA4, PAQR5, ITGB8, OR1J4, PTGS2, MPPE1, GAL3ST3, ZHX1, GABRG3, SLC25A37, NPY5R, TUSC2, DIDO1, CAV3, NLGN4X, SSX2, ANTXR1, RAD54L2, RAG1,
WDR27, CD79A, KRT86, USP2, EIF3D, BICC1, UBE2V2, TCN1, URB1, DEFB123, JPH2, DNASE1L3, GPR161, IL32, COMMD7, ELK3, MEGF11, GSDME, TRPV5, CHST4, PITX2, NXF2, PDLIM3, FUT5, OGFR,
EIF3B, ZNF692, THADA, RIN3, MAPK7, ST6GALNAC1, POPDC1, SULT1B1, NLRP8, ZP1, PCSK9, H3C14, FMO9P, RBMY1J, IL15RA, CEBPB, FZD9, MAGEA3, TNFRSF19, NKX2-3, IRX2, TAS2R7, IL21, SPRR1B, CIAPIN1,
ARPC5, DMD, AGRP, PRDM1, ABHD13, CD302, GPR141, PRKCI, HOXA4, FMO1, TIGD2, HOXB2, ITPRID2, CTSW, CAMKK1, XG, DCST2, LRRC58, COL23A1, MCAM, MMP28, ADRB2, KLF4, SPRY1, PLCH1,
SLC5A12, GRAMD2A, ARHGAP23, ZNF696, ADGRE3, GNAT3, ARL13A, PPP2R3A, RGS4, RTL8B, WDR55, NMNAT2, RCAN1, CD40, BRD7, POFUT1, CCN1, COXFA4, PLA2G4B, DAB2, CCDC90B, TMPRSS7, SLPI, PLA2G7, COL28A1,
MUC19, STK32A, CPZ, LTF, ZIC4, PRKCQ, MAP7D3, ST3GAL6, BEST3, CDH11, ADGRE2, HTRA1, RPS4Y1, SLC34A1, MPZL1, NOS1, MBTPS1, PCDH19, NIT2, MAGEA2, CD27, IGFL1, ACTA2, CLIC4, PRND,
LIPJ, PSAPL1, CASP1, PRH1, MT1DP, IFNA1, SLFN13, ATP1B4, PRSS3, ESR2, RPUSD4, NBPF7P, GNG12, KRT34, PDIA4, CRTC2, TCEAL9, RPS4Y2, LYN, CCDC82, DYSF, SEMA3E, LIPK, PPM1F, PPP1R2C,
ZNF556, IYD, MFHAS1, UNC13D, ZNF229, LHX5, EFCAB3, MRPS12, FXYD5, SLC6A16, FLCN, SMC1B, RDH10, INHBA, PDE1C, A2ML1, TMEFF2, TMPRSS3, COL15A1, PXDNL, ACSL5, OR4K1, ST8SIA1, UPK3B, PDCD1LG2,
ZNF502, CD109, POMZP3, PDZD2, CPA4, SCARF2, MUC3A, IL20RA, BCL11A, GFPT2, UGT2B10, PLCL2, PSG3, IFNA2, IRX4, RNASE13, OR5A1, FLRT3, GBX1, SFRP1, SLIT3, EDIL3, U2AF2, CSTB, PDZK1IP1,
OR5K2, AGA, FST, CNTNAP3, APOBEC3H, SSX6P, EMD, GAGE10, RBMS3, ZNF628, SEMA3A, CCN2, SIRAL2, CAVIN1, FAS, OR8G1, NEU4, CAPG, RARRES1, SPRY3, CES2, NAGLU, CNN2, IMP4, PHF24,
AQP1, UPF3A, NXN, PTPRM, RASGRF1, SPINK7, IL18, POLR1C, FEZ1, LSM14A, AKAP12, COL17A1, ATP1B3, NT5DC2, RRP15, COCH, OR7A17, TTC22, ZDHHC2, FSCN1, STOX2, TRPM6, ABCC2, GINS4, NFS1,
CLCA2, DNAJB12, GLIPR1, GABRP, LOXL2, PLSCR4, TBC1D3P2, FCER1G, TPRXL, SLFN12, TGFBI, SLITRK5, LCN2, PRAME, RAB4A, PTPRZ1, PLAU, FOLR2, BIRC3, CENATAC, GUCY1A1, PI3, FSTL1, KRT81, SLC19A3,
COL6A1, KRT4, COL13A1, TRAF1, UBE2U, SCG5, GALNT12, ADRA1A, S100A3, AMBN, SLC1A3, SLC40A1, SELE, IGF2BP3, CAV1, FGD2, NECTIN3, DZIP1, POPDC3, L3MBTL4, MAGEA12, KIRREL1, KLK5, USPL1, DSG3,
AKR1B1, CLEC2B, ATP6V0A4, GABRE, ETS1
